MRPL19
Homo sapiens, Enrichr library huMAP

Set type: proteins that physically interact with the named protein or belong to its complex
Resource: http://proteincomplexes.org/

Genes (12):
MRPL21, MRPL28, MRPL34, MRPL38, MRPL47, MRPL48, MRPL52, MRPL53, MRPL54, MRPL58, MTERF3, TRUB2
